Organism: Homo sapiens
Source: ENCORI (starBase), predicted sites supported by Argonaute CLIP-seq

Targets (1421):
ABCC5, ABHD12, ABHD2, ABI2, ABL1, ABL2, AC003002.1, AC004223.3, AC006064.6, AC011511.4, AC013717.1, AC068946.2, AC087289.3, AC092143.1, AC093512.2, AC093525.2, AC106886.5, AC118553.2, AC132217.2, AC139530.2, AC244197.3, ACADM, ACAP2, ACIN1, ACSL4,
ACSS2, ACTB, ACTN4, ACVR1, ACVR2B, ACVRL1, ADAM10, ADAM9, ADAMTS1, ADCY1, ADCY6, ADM2, ADNP, ADPGK, ADSL, AFAP1, AFF1, AFF4, AGAP3, AGO1, AGO2, AGRN, AHCY, AHCYL1, AHNAK,
AHNAK2, AJUBA, AK2, AK4, AKAP13, AKAP9, AKIRIN1, AKR1B1, AL022238.3, AL353671.1, AL445524.2, ALDH1A2, ALDH9A1, ALDOA, ALDOC, ALKBH5, ALPK3, ALPP, AMMECR1L, AMOT, AMOTL1, ANGEL1, ANKFY1, ANKIB1, ANKRD52,
ANKRD54, ANLN, ANO6, ANTXR1, AP001931.2, AP002990.1, AP003419.1, AP1G1, AP1M1, AP1S1, AP2B1, AP3D1, APBB3, APLN, APP, AQP3, ARF1, ARF3, ARF4, ARFGEF2, ARHGAP28, ARHGDIB, ARHGEF10, ARHGEF2, ARID1A,
ARID2, ARIH2, ARL1, ARL5B, ARL6IP1, ARL6IP5, ARL6IP6, ARPC4, ARPC5, ARPP21, ARRDC3, ASAP2, ASB1, ASH1L, ASPH, ASXL1, ATF6, ATF7IP, ATG4A, ATG9A, ATL2, ATL3, ATN1, ATP11A, ATP11C,
ATP1B1, ATP5F1B, ATP5MG, ATP6V0A1, ATP6V0C, ATP6V0E1, ATP6V0E2, ATP6V1C1, ATP7B, ATXN2L, B4GALT1, B4GALT5, BACH2, BAG2, BAHD1, BANF1, BAP1, BAZ2A, BCL2L13, BET1L, BHLHE40, BICRA, BIRC6, BMPR2, BSG,
BSN, BTBD3, BTF3L4, BTG2, BUD23, C11orf68, C11orf87, C19orf12, C1orf35, C1QB, C2CD3, C5orf24, CA12, CAB39, CALM1, CALM3, CALR, CALU, CAMK2D, CAMK2G, CAMK2N2, CAMTA2, CANX, CAPN1, CAPN5,
CASP2, CBFB, CBL, CBS, CBX2, CBX5, CBX8, CCAR2, CCDC50, CCDC88A, CCDC97, CCL22, CCNC, CCNDBP1, CCNT1, CD164, CD276, CD2BP2, CD48, CD53, CD55, CD59, CD93, CDC25B, CDC42,
CDC42BPA, CDC42EP3, CDC42EP4, CDC42SE1, CDC50B, CDC7, CDCP1, CDK1, CDK12, CDK18, CDK19, CDK2, CDR2, CDR2L, CEBPA, CELF1, CELF2, CELSR2, CEMIP2, CENPO, CEP170B, CEP85L, CERCAM, CGN, CHD1,
CHD2, CHD7, CHKB-CPT1B, CHML, CHMP1A, CHMP4B, CHMP7, CHORDC1, CHTOP, CHURC1, CIC, CKAP4, CLCN3, CLCN7, CLDN1, CLDND1, CLIC4, CLIP2, CLIP4, CLOCK, CLSTN1, CLTC, CMPK1, CMTM4, CNBP,
CNDP2, CNIH4, CNNM2, CNP, COASY, COBLL1, COL5A1, COLGALT1, COPS2, COPS8, COPZ1, COQ7, CORO1C, COTL1, CPEB4, CPNE3, CPNE9, CPS1, CPT1A, CPT1B, CREB1, CREB3L2, CREB3L4, CREB5, CREG1,
CREG2, CSE1L, CSNK1E, CSNK1G1, CSRNP1, CSRP1, CSRP3, CTDSP2, CTDSPL2, CTIF, CTNNB1, CTNND1, CTNND2, CTPS1, CTSB, CUTC, CWF19L1, CYB561A3, CYB561D1, CYC1, CYTL1, CYYR1, DARS2, DBN1, DBNDD2,
DBNL, DCAF11, DCAF6, DCAF7, DCAF8, DCAKD, DCBLD2, DCP1A, DCTN6, DDI2, DDX17, DDX21, DDX3X, DDX50, DDX56, DDX6, DENND4B, DENND5A, DEPDC5, DESI2, DGCR2, DGKH, DGKZ, DHCR24, DHX33,
DHX34, DHX40, DHX57, DIAPH1, DICER1, DIDO1, DKK3, DLAT, DLG1, DLG2, DLG3, DMWD, DMXL1, DNAAF9, DNAJB14, DNAJC10, DNAJC14, DNAJC5, DNAJC9, DNM1, DOCK1, DOCK3, DOCK5, DPF2, DPH1,
DPM2, DPP8, DPYSL2, DPYSL3, DPYSL5, DST, DSTYK, DUSP16, DUSP3, DUSP6, DUSP7, E2F7, ECHDC1, EDEM3, EDNRB, EEF1A2, EEF1G, EEFSEC, EEIG1, EEIG2, EFHD2, EFNA4, EFNB1, EGLN1, EGLN3,
EHBP1, EHD1, EIF1AD, EIF2S3, EIF4A1, EIF4B, EIF5, ELAPOR1, ELAVL1, ELOVL7, EMP1, EMSY, ENAH, EP400, EPAS1, EPB41, EPB41L3, EPDR1, EPHB4, EPM2AIP1, EPN2, ERAP1, ERC1, ERCC6L2, ERI1,
ERLEC1, ESCO1, ESR1, ESS2, ETNK1, ETS2, EXTL3, FAM107B, FAM110B, FAM168A, FAM168B, FAM217B, FAM219A, FAM222B, FAM234A, FAM53B, FAM78A, FANCC, FBH1, FBLN5, FBXL20, FBXO25, FBXO31, FBXW11, FBXW7,
FBXW8, FEM1B, FEM1C, FGFBP3, FGFR3, FHL2, FIGN, FIZ1, FKBP4, FLCN, FLNB, FMNL2, FNBP1L, FNDC3A, FOXA1, FOXC1, FOXO3, FOXP4, FOXRED2, FPGS, FRAT2, FRMD4A, FSCN1, FUBP1, FURIN,
FXR1, FZD3, G3BP1, G3BP2, G6PD, GABRG2, GALNT4, GAS7, GATA2, GATAD2B, GATD3, GCH1, GCLC, GCLM, GCNT4, GDE1, GDI1, GGA2, GGA3, GID8, GIGYF1, GINS1, GLG1, GLI2, GLUL,
GMCL1, GNA13, GNAQ, GNG3, GOLPH3L, GORASP1, GPATCH2L, GPATCH8, GPC4, GPR107, GPRIN3, GRB10, GRB2, GRIN2D, GRK2, GRK3, GRPEL1, GSDME, GSK3A, GSK3B, GTF2H5, GTF3C4, GTPBP10, GXYLT1, HACD3,
HADHA, HADHB, HAS2, HAX1, HBP1, HDAC2, HDAC3, HECTD1, HECTD3, HECTD4, HEG1, HERPUD2, HEXA, HIF1AN, HIPK1, HIPK2, HK1, HLF, HMGA1, HMGB1, HNRNPA3, HNRNPK, HNRNPU, HOMER1, HOXA7,
HOXB9, IBA57, ICMT, IDS, IER2, IFFO2, IGF1R, IGF2, IGF2BP1, IGFBP4, IGFBP7, IGSF11, IL1R1, IL1RAP, IL24, ILK, ING4, INHBB, INO80, INO80D, INSIG1, INTS2, IP6K1, IREB2, IRF1,
ISCA2, ITFG1, ITGA5, ITGAV, ITPRIPL2, IVNS1ABP, JARID2, JCAD, JMJD8, JMY, JOSD1, JPH4, KANK1, KARS1, KBTBD11-OT1, KCMF1, KCNE4, KCTD2, KCTD20, KDELR2, KDM2A, KDM4A, KHDRBS3, KHNYN, KIAA1549,
KIF1B, KIF26A, KIF2A, KIF3B, KITLG, KLF11, KLF4, KLF7, KLHDC10, KLHL15, KLHL18, KLHL21, KLHL28, KLHL42, KLHL9, KMT2A, KMT2D, KNOP1, KPNA4, KPNA6, KPNB1, KRABD3, KRAS, KRT17, KRT8,
KRT80, KSR2, LAMP2, LAPTM4A, LARP1, LASP1, LATS2, LBH, LCOR, LDOC1, LEPR, LEPROTL1, LETMD1, LGALS8, LIFR, LIMCH1, LIMK2, LIMS1, LIN28B, LIPA, LIPG, LITAF, LMAN1, LMBR1L, LONRF1,
LPP, LRP10, LRRC59, LRRC8D, LRRTM4, LSS, LTA4H, LTAP1, LTBP2, LUC7L2, LY6E, LYRM2, MAEA, MAFG, MAGOHB, MAN1A2, MAP1B, MAP1S, MAP3K1, MAP3K21, MAP3K9, MAP4, MAPK1, MAPK1IP1L, MAPK8,
MAPK9, MAPKAPK2, MAPRE1, MAPRE2, MATCAP1, MBNL2, MBNL3, MCM2, MCMBP, MDM4, MDN1, ME2, MEAF6, MECP2, MED22, MET, METRN, METTL16, MFAP3, MFN2, MGAT1, MGLL, MID1, MID1IP1, MIEF1,
MIER2, MKI67, MKLN1, MKRN2, MLLT3, MLXIPL, MMD, MMGT1, MMP14, MMP24, MMS22L, MNT, MOB3A, MOBP, MPI, MPP7, MRPL19, MRPL34, MRPL38, MRPL54, MRPL9, MRPS18A, MRPS25, MRTO4, MSL2,
MTA2, MTAP, MTCL2, MTHFD2L, MTMR12, MTMR2, MTPN, MTRF1L, MTRR, MTX3, MUL1, MXD1, MXD4, MXRA5, MXRA7, MYADM, MYBL1, MYH9, MYO19, MYO1C, MYO5A, MZT1, N4BP1, N4BP2L2, NAA25,
NAA40, NACC1, NADK, NADK2, NAGA, NAP1L4, NAV2, NBN, NCALD, NCK2, NCLN, NCOA4, NCOR2, NCR3LG1, NCS1, NCSTN, NDUFA9, NDUFS1, NECTIN1, NECTIN2, NEDD4, NEFL, NEMP1, NES, NF1,
NF2, NFAT5, NFE2L1, NFIA, NFIB, NFIC, NHSL3, NIN, NIPAL3, NKAIN2, NLE1, NLGN4Y, NLK, NME6, NONO, NOP2, NOP56, NOS3, NOTCH2, NOTCH3, NPDC1, NPEPPS, NPLOC4, NPM1, NPRL3,
NPTXR, NR2C2, NRP2, NSD2, NSMF, NTN1, NUAK1, NUCB1, NUDCD3, NUDT19, NUDT21, NUF2, NUFIP2, NUMB, NUP153, NUP58, NXF1, OAZ2, OCIAD1, OPA3, ORC4, OS9, OSBPL3, OSMR, OTUD4,
OTUD5, OTUD7B, OTULIN, OVCA2, OXSR1, PAFAH1B1, PAIP2B, PALD1, PALLD, PALM2AKAP2, PALS1, PAN2, PANK3, PAPOLA, PAPPA, PAQR6, PARD6B, PARP1, PATL1, PAX9, PAXIP1, PBXIP1, PC, PCBD1, PDE12,
PDE4A, PDE4D, PDE7A, PDGFC, PDHX, PDK2, PDPN, PDPR, PDXK, PDZD2, PEAK1, PECAM1, PEF1, PEX14, PEX19, PEX26, PEX5, PFDN1, PFKFB3, PFN1, PGRMC1, PHACTR2, PHC2, PHF12, PHF2,
PHF8, PHTF2, PIGM, PIGT, PIGY, PIK3AP1, PIK3C2B, PIKFYVE, PIM1, PIP4K2B, PIP5K1A, PITHD1, PITPNB, PITPNM2, PKDCC, PKN2, PLAGL2, PLEK, PLEKHA1, PLEKHA6, PLEKHB2, PLOD1, PLPP3, PLPPR2, PMP22,
PNMA1, PNO1, PNPO, POC1B-GALNT4, PODXL, POFUT1, POLD4, POLK, POLR1A, POLR2M, POLR3D, POU2F1, PPFIBP1, PPHLN1, PPM1B, PPP1CC, PPP1R16B, PPP1R21, PPP1R3C, PPP1R8, PPP2R2A, PPP2R5A, PPP3CA, PPP6C, PPP6R3,
PRCP, PRDM4, PRDX3, PREB, PRELID1, PRELID3B, PREPL, PRKAB1, PRKCE, PRKCSH, PRKD3, PRMT2IP, PROX1, PRPF3, PRRC2C, PRRG1, PRSS8, PSAT1, PSD3, PSKH1, PSMA7, PSMB2, PSME2, PSME3IP1, PTAR1,
PTGFRN, PTGR3, PTK2B, PTPN1, PTPN21, PTPRM, PUM2, PURA, PURB, PUS1, PYGO2, PYURF, QKI, QSER1, QSOX1, RAB11FIP1, RAB11FIP5, RAB14, RAB19, RAB1B, RAB21, RAB2B, RAB31, RAB35, RAB3C,
RAB3D, RAB3GAP2, RAB5B, RAB5C, RAB6B, RAB7A, RAB8B, RABGEF1, RAC1, RAC2, RAD23A, RAE1, RAI1, RAI14, RAP1B, RAPGEF1, RAPGEF5, RAPGEFL1, RASA1, RASGEF1B, RASGRF2, RASSF2, RASSF3, RAVER1, RBBP4,
RBFOX2, RBM12, RBM23, RBM27, RBM47, RBM5, RBM8A, RBMS1, RBP4, RDH11, RDX, RECK, RELCH, RETREG1, RETREG2, REV3L, RFFL, RFWD3, RFX1, RFX5, RGS16, RGS3, RGS4, RHOC, RHOH,
RIF1, RIGI, RIMS3, RMP64, RNASEK, RNF10, RNF103, RNF11, RNF111, RNF114, RNF135, RNF144A, RNF144B, RNF169, RNF216, RNF24, RNF38, RNF8, RNFT2, RNMT, RPA1, RPIA, RPL23A, RPL28, RREB1,
RRM2B, RRP7A, RSBN1, RSF1, RTL10, RTL6, RTL8C, RTN3, RTN4, RTN4RL2, RUBCN, RUFY1, RYBP, RYR2, S100A10, SACS, SALL1, SAMD10, SAMHD1, SAPCD2, SATB1, SATB2, SCAF1, SCAMP2, SCARB2,
SCARF1, SCRN1, SDC1, SDC4, SDHA, SEC23IP, SEC24C, SEL1L, SEL1L3, SELENOI, SELENON, SEMA3A, SEMA4B, SEMA4C, SEMA6D, SENP3-EIF4A1, SEPHS1, SEPTIN11, SERF2, SERP1, SERPINE1, SERTAD2, SERTAD4, SESN2, SETD5,
SF3A2, SF3B3, SFN, SFXN1, SFXN5, SGMS1, SGPL1, SGSH, SH3BGRL, SH3PXD2A, SH3PXD2B, SHISA5, SHQ1, SHROOM3, SIDT1, SIKE1, SIRAL2, SKA2, SKI, SLBP, SLC16A10, SLC16A2, SLC17A9, SLC18B1, SLC19A1,
SLC1A2, SLC23A2, SLC25A10, SLC25A11, SLC25A24, SLC25A36, SLC25A44, SLC2A1, SLC30A7, SLC30A9, SLC31A1, SLC35A4, SLC35B2, SLC35F1, SLC38A1, SLC39A13, SLC39A14, SLC39A9, SLC41A1, SLC48A1, SLC5A3, SLC5A6, SLC6A15, SLC6A6, SLC71A1,
SLC7A1, SLC7A2, SLC7A5, SLC7A6, SLC9A1, SMAD3, SMC1A, SMG1, SMG6, SMIM13, SMOX, SMUG1, SMURF1, SNAP23, SNRNP27, SNRNP48, SNTB2, SNX1, SNX11, SNX17, SNX19, SOX10, SOX12, SP1, SPARC,
SPAST, SPATA33, SPDL1, SPECC1L, SPINT1, SPOCK1, SPOP, SPOPL, SPRED1, SPRED3, SPRTN, SPRY1, SPRY4, SPRYD3, SPSB1, SPTAN1, SRCAP, SRD5A1, SRF, SRGN, SRPK1, SRRM4, SRSF1, SRSF10, SRSF5,
SRSF6, SS18L1, SSR1, SSR3, SSRP1, ST13, ST3GAL2, STAG2, STARD13, STARD3, STARD7, STAT3, STAU2, STK33, STK35, STK38, STK40, STMN1, STOM, STX6, STXBP4, SUCO, SUDS3, SULT4A1, SUPT16H,
SUSD6, SUV39H2, SYAP1, SYDE2, SYN1, SYNJ2, SYNJ2BP, SYNPO, SYS1-DBNDD2, SYT4, SYT7, TACC1, TACC2, TACSTD2, TADA2B, TAL1, TAOK1, TATDN2, TBC1D13, TBC1D2B, TBC1D9B, TBX19, TBXA2R, TCEAL7, TECPR2,
TES, TEX2, TEX261, TFDP2, TGFB1, TGFBR3, THEM6, THG1L, THOC2, TIGAR, TIMCC, TIMM50, TIMP2, TIPRL, TJAP1, TLCD3A, TM2D2, TM9SF3, TM9SF4, TMA7, TMBIM6, TMED10, TMED5, TMEM109, TMEM127,
TMEM129, TMEM138, TMEM168, TMEM170A, TMEM214, TMEM248, TMEM43, TMEM65, TMEM94, TMPPE, TNFAIP1, TNFRSF13C, TNKS, TNKS2, TNPO1, TNRC6A, TNRC6B, TNS1, TOB2, TOLLIP, TOP1, TOR4A, TP53INP1, TP53INP2, TPRG1L,
TRAF7, TRAM2, TRAPPC2B, TRIM59, TRIM8, TRIOBP, TRIR, TRMT2B, TRPC4AP, TSKU, TSLIG2, TSN, TSPAN15, TSPAN7, TSPYL1, TTBK2, TTC5, TTYH3, TUB, TUBB3, TUBB4A, TXLNA, TXNIP, TYRO3, UBA1,
UBAC2, UBE2A, UBE2H, UBE2K, UBE2N, UBE2W, UBFD1, UBN1, UBQLN4, UBR4, UBTF, UHMK1, ULK1, UNC45A, UNG, UQCC1, URB2, URM1, USP2, USP22, USP25, USP28, USP31, VAMP2, VANGL1,
VAPB, VAV3, VCL, VCP, VCPKMT, VEGFB, VEZT, VGLL4, VHL, VMA21, VMP1, VPS26B, VPS39, WASF1, WASF2, WASHC4, WBP11, WDR26, WDR36, WDR37, WDR43, WDR77, WDR82, WNK1, WNK3,
WSB2, WWP2, XBP1, XIAP, XPNPEP3, XPO4, XRCC5, XYLB, YAP1, YWHAE, YWHAG, YWHAH, YWHAQ, YWHAZ, YY1, ZBTB24, ZBTB33, ZBTB34, ZBTB39, ZBTB45, ZC3H12C, ZC3H4, ZCCHC2, ZCCHC24, ZDBF2,
ZDHHC16, ZDHHC17, ZDHHC18, ZDHHC6, ZDHHC7, ZFAND6, ZFHX3, ZFHX4, ZFP36L1, ZFYVE26, ZHX1, ZHX2, ZKSCAN1, ZMIZ2, ZNF16, ZNF264, ZNF275, ZNF3, ZNF346, ZNF35, ZNF362, ZNF417, ZNF451, ZNF48, ZNF512B,
ZNF547, ZNF554, ZNF561, ZNF609, ZNF621, ZNF652, ZNF653, ZNF689, ZNF697, ZNF70, ZNF704, ZNF706, ZNF74, ZNF783, ZNF792, ZNF805, ZPR1, ZRANB2, ZSCAN22, ZSCAN25, ZSWIM6

microRNA: hsa-miR-31-5p
